Gene set: MP_EMBRYONIC_LETHALITY_BETWEEN_IMPLANTATION_AND_SOMITE_FORMATION_INCOMPLETE_PENETRANCE
Species: Mus musculus
Database: MSigDB 2026.2.Mm, Mammalian Phenotype Ontology
Description: the appearance of lower than Mendelian ratios of organisms of a given genotype due to death of some, but not all of the organisms between the point of implantation and somite formation (Mus: E4.5 to less than E8)
Exact source: MP:0011106

Members (25):
Amot Apc Cdk2ap1 Dad1 Dsg2 Egfr Exosc1 Fgfr1 Gapdh Gdf3 Hars2 Hif1a Lig3 Nelfb Nf2 Nfe2l1 Nr5a2 Rab6a Rai1 Rangap1 Slc40a1 Smad4 Tfap2c Trit1 Wdr1
